Organism: Homo sapiens
Source: Enrichr library DisGeNET
Set type: genes associated with a disease
Resource: https://www.disgenet.org

Genes (9):
- COL18A1 (collagen type XVIII alpha 1 chain)
- TBX3 (T-box transcription factor 3)
- XDH (xanthine dehydrogenase)
- VDR (vitamin D receptor)
- ADAM28 (ADAM metallopeptidase domain 28)
- RUNX1 (RUNX family transcription factor 1)
- PROP1 (PROP paired-like homeobox 1)
- THOC2 (THO complex subunit 2)
- EIF4A3 (eukaryotic translation initiation factor 4A3)

Set: Congenital hypoplasia
